Organism: Homo sapiens
Source: Harmonizome dataset GO Molecular Function Annotations 2015
Set type: molecular function

Genes (63):
ACO1, ACO2, ACOD1, ALAD, ALKBH1, APEX1, APEX2, APIP, APLF, AUH, CA1, CA11, CA12, CA13, CA14, CA2, CA3, CA4, CA5A, CA5B, CA6, CA7, CA8, CA9, ECHS1,
EHHADH, ENO1, ENO2, ENO3, ENOSF1, ETNPPL, FASN, FH, GMDS, HACD2, HACD3, HACD4, HADHA, HADHB, HMGA2, HSD17B4, L3HYPDH, NAXD, NEIL1, NEIL2, NEIL3, NTHL1, OGG1, PARK7, PCBD1,
PCBD2, POLQ, PTS, PUS1, RPS3, SMUG1, TGDS, THNSL1, THNSL2, UROC1, UROS, XRCC5, XRCC6

Gene set: carbon-oxygen lyase activity
Catalysis of the breakage of a carbon-oxygen bond. (Gene Ontology, GO_0016835)
Link: http://amigo.geneontology.org/amigo/term/GO:0016835
